Organism: Homo sapiens
Source: miEAA, GO Annotations indirect mature

microRNAs (42):
- hsa-let-7a-5p
- hsa-miR-1252-3p
- hsa-miR-125b-5p
- hsa-miR-151a-5p
- hsa-miR-151b
- hsa-miR-16-5p
- hsa-miR-17-3p
- hsa-miR-17-5p
- hsa-miR-181b-5p
- hsa-miR-193b-3p
- hsa-miR-196b-5p
- hsa-miR-203a-3p
- hsa-miR-20a-5p
- hsa-miR-216b-5p
- hsa-miR-222-3p
- hsa-miR-223-3p
- hsa-miR-2467-5p
- hsa-miR-3150b-3p
- hsa-miR-3188
- hsa-miR-324-3p
- hsa-miR-335-5p
- hsa-miR-3975
- hsa-miR-4697-3p
- hsa-miR-4784
- hsa-miR-485-5p
- hsa-miR-495-3p
- hsa-miR-503-5p
- hsa-miR-5093
- hsa-miR-539-5p
- hsa-miR-548av-3p
- hsa-miR-5680
- hsa-miR-5688
- hsa-miR-671-5p
- hsa-miR-6716-5p
- hsa-miR-6817-3p
- hsa-miR-6873-3p
- hsa-miR-6884-5p
- hsa-miR-7-1-3p
- hsa-miR-7-2-3p
- hsa-miR-7-5p
- hsa-miR-7110-3p
- hsa-miR-8065

microRNA set: 7SK snRNP (GO:0120259)
